protein localization to phagophore assembly site
Canis lupus familiaris, Gene Ontology annotations

Any process in which a protein is transported to, or maintained at, the phagophore assembly site (PAS).

Identifier: GO:0034497
Synonyms: protein localisation to phagophore assembly site; protein localization to PAS
Parent terms: is a intracellular protein localization; part of autophagosome assembly
Aspect: biological process
Evidence codes: IBA biological aspect of ancestor; IEA electronic annotation

Genes annotated directly (2):
- ATG9B (autophagy related 9B): involved in, IBA; IEA
- WIPI2 (WD repeat domain, phosphoinositide interacting 2): involved in, IBA; IEA

Genes annotated directly: involved in, IEA (5):
ATG13 ATG4B ATG4D ATG9A RAB33B

Genes annotated directly: involved in, IBA (4):
LRBA, PACS2, WDR45B, WIPI1
